# glycerol metabolic process

Organism: Homo sapiens
Source: Harmonizome dataset GO Biological Process Annotations 2015
Set type: biological process

The chemical reactions and pathways involving glycerol, 1,2,3-propanetriol, a sweet, hygroscopic, viscous liquid, widely distributed in nature as a constituent of many lipids. (Gene Ontology, GO_0006071)

Genes (21):
PCK1, GDPD4, MOGAT1, GDPD2, MOGAT3, MOGAT2, GDPD5, GPD2, GDE1, COQ3, GDPD3, LEP, COQ2, TKFC, GK2, GDPD1, GOT1, DGAT2, ANGPTL3, GK, GK5

Link: http://amigo.geneontology.org/amigo/term/GO:0006071
